Disease: ectodermal dysplasia 7
Species: Mus musculus
Database: Alliance of Genome Resources disease annotations
Description: A pure hair and nail ectodermal dysplasia that has material basis in homozygous or compound heterozygous mutation in the KRT74 gene on chromosome 12q13.13.
Identifier: DOID:0111660
Synonyms: ECTD7; ectodermal dysplasia 7, hair/nail type
Parent terms: is a autosomal recessive disease; is a pure hair and nail ectodermal dysplasia
Evidence codes: IEA electronic annotation

Associated genes (1):
- Krt74 (keratin 74): implicated via orthology, IEA based on KRT74 (Hsa)
